Organism: Xenopus laevis
Source: Gene Ontology annotations
Aspect: biological process
Evidence codes: IEA electronic annotation; ISS sequence or structural similarity

Genes annotated directly (1):
- golga5.L (golgin A5 L homeolog): acts upstream of or within, ISS

Genes annotated directly: acts upstream of or within, IEA (13):
stx10.L, trappc6b.L, trappc6b.S, stx6.L, trappc3.S, trappc10.L, uso1.S, uso1.L, trappc5.L, trappc3l.L, trappc6a.L, trappc10.S, stx6.S

Further genes annotated to more specific terms (91):
ap1ar.L, ap1ar.S, ap3s1.S, ap3s2.S, arcn1.L, bcap29.L, bcap29.S, bcap31.L, bltp3b.L, blzf1.L, blzf1.S, bnip1.L, bnip1.S, cog1.S, cog5.L, cog6.L, cog6.S, copa.L, copa.S, cope.L, cope.S, copz1.L, copz1.S, cul3.L, cul3.S,
cux1.L, cux1.S, dop1a.L, dop1a.S, dop1b.S, ergic1.L, ergic1.S, ergic2.S, ergic3.L, ergic3.S, golt1b.S, gosr1.L, gosr1.S, kdelr1.L, kdelr1.S, kdelr2.L, kdelr3.L, klhl12.L, klhl20.L, mppe1.L, pef1.L, rab14.S, rint1.L, scap.S, sec22a.L,
sec22a.S, sec22b.L, sec22b.S, sec22c.L, sec23a.L, sec23a.S, sec23b.L, sec23ip.L, sec23ip.S, sec24a.L, sec24a.S, sec24b.L, sec24b.S, sec24c.L, sec24c.S, sec24d.L, sec24d.S, sec31b.L, sec31b.S, spast.L, spast.S, tex261.L, tex261.S, tfg.L, tfg.S,
tmem115.L, tmem115.S, trappc1.L, trappc1.S, trappc2.L, trappc2.S, trappc2l.L, trappc4.S, yif1b.L, yif1b.S, yipf4.L, yipf4.S, yipf5.S, yipf6.L, yipf7.L, ykt6.L

GO term: Golgi vesicle transport
The directed movement of substances into, out of or within the Golgi apparatus, mediated by vesicles.
Identifier: GO:0048193
Parent terms: is a vesicle-mediated transport
Child terms with annotated genes: endoplasmic reticulum to Golgi vesicle-mediated transport (59); retrograde vesicle-mediated transport, Golgi to endoplasmic reticulum (16); intra-Golgi vesicle-mediated transport (6); post-Golgi vesicle-mediated transport (11); early endosome to Golgi transport (1); vesicle fusion with Golgi apparatus (2)
